Disease: Granulocytosis
Species: Homo sapiens
Database: DisGeNET, all sources
UMLS: C1282609
Class: Disease or Syndrome

Score below 0.1, mostly text-mined (15):
CSF3, ABL1, CSF2, ADH1B, BCR, ATN1, IL1B, IL17A, ITGAM, ITGB2, JAK2, PLCD1, THPO, TNF, SEMA3E
